# neuron positioning variant WBPhenotype:0001310

Organism: Caenorhabditis elegans
Source: WormEnrichr library Phenotypes WormBase 2018
Set type: genes associated with a phenotype

Genes (12):
- ani-1 (Anillin-like protein 1)
- cwn-2 (Protein Wnt-2)
- ect-2 (Protein ECT2)
- hmr-1 (Cadherin-related hmr-1)
- let-502 (Rho-associated protein kinase let-502)
- mec-1 (BPTI/Kunitz inhibitor domain-containing protein;CRE-MEC-1 protein;Papilin)
- mec-3 (Mechanosensory protein 3)
- nmy-2 (Myosin-11)
- pha-2 (Homeobox protein HEX homolog pha-2)
- sax-3 (Protein sax-3)
- ten-1 (EGF-like domain-containing protein;Teneurin-1;Tox-GHH domain-containing protein)
- Y52B11A.11 (DE-cadherin-like Ig-like domain-containing protein)
